nonsyndromic congenital nail disorder
Rattus norvegicus, Rat Genome Database disease ontology annotations

A nail disease that is characterized by underdevelopment of nails.

Identifier: DOID:0080683
Parent terms: is a physical disorder; is a Malformed Nails
Child terms with annotated genes: nonsyndromic congenital nail disorder 1 (1); nonsyndromic congenital nail disorder 3 (1); nonsyndromic congenital nail disorder 4 (4); nonsyndromic congenital nail disorder 8 (1); nonsyndromic congenital nail disorder 9 (12)
Evidence codes: ISO sequence orthology

Genes annotated directly (1):
- Slc25a16 (solute carrier family 25 member 16): ISO from ClinVar

Further genes annotated to more specific terms (18):
Arid1b, Col7a1, Ctsk, Ep300, Fzd6, Gatad2b, Gjb6, Gnas, Krt17, Map3k7, Ntrk1, Plcd1, Psat1, Rspo4, Sox9, Srebf2, Tinf2, Tp63
